Organism: Homo sapiens
Source: GTRD 20.06 (part 1 of 4)
Method: at least one ChIP-seq meta-cluster of the factor in the promoter, -1000 to +100 bp from the transcription start site

Bound genes (9684):
HSD17B1-AS1, TNFSF15, MTHFR, MAST4, AC020558.1, PDE8A, HPRT1, RN7SL555P, PRIM2, IRF8, AC147067.1, RASA3, SLC39A1, ENSG00000239293, CERCAM, P4HTM, PHYH, XRCC6, RNASE2, LGALS3, AHDC1, ITFG2-AS1, TMEM109, RNA5SP400, ZCCHC14,
TSN, GPS2P2, ENSG00000223508, SCN1B, GNL3, AL353708.3, NIPSNAP1, MARVELD1, CD4, POLR2M, METTL6, CALM2, RNF220, DPY19L1, ENSG00000232912, ENSG00000233246, ENSG00000283635, ENSG00000232504, ERCC6L2-AS1, PAM16, LINC01140, CBLN3, FOSL1, GCAWKR, ENSG00000163602,
NPHP3-ACAD11, SORBS1, ZC3H18, LINC02256, KCNMA1-AS1, SLC8B1, LOC124909376, SLC4A4, DYRK1A, CDK9, ENSG00000255145, DDAH2, SDHAP2, AGRN, COMMD2, NIBAN1, MTMR9LP, TLR9, C9orf43, SETD1B, CYP1B1-AS1, HSPA14, RAPH1, DNMT3B, KLF5,
LETMD1, RAP2A, DENND11, SIRPB2, CLEC17A, IQANK1, DOCK8, LARP1B, ZNF705A, TCP11L2, RPL13P5, ESR2, ENSG00000243243, SCIRT, ENSG00000280987, IL1R1, AL353708.1, LOC124900372, SSRP1, MCM3AP-AS1, STX8, TLL2, RRM2, ENSG00000245694, GLUD1,
USB1, IMPA2, LCT-AS1, TM2D2, LIMD2, ZCCHC18, TMEM127, BMP1, SPATA20, ATP8B3, SNHG26, CA10, RBM22, AC044849.1, UBC, MIR449C, AC004870.2, GPD1L, SPRYD7, FES, CHCHD7, SPACA9, OSMR, PEAK3, RPL38,
CLDND1, BRD1, CACNA1D, ENSG00000258404, PCSK1, DDX52, SNX1, MS4A4A, ATMIN, RBM14-RBM4, KLHL17, ENSG00000283669, RABGGTA, C2CD4C, CASP8, TDP1, ENSG00000231265, ENSG00000273331, CAMK1, CSE1L-DT, AC034102.6, XPNPEP1, TRMT2A, LINC03018, LINC02321,
MINDY2, ETV2, SLC25A43, PCDHB9, RNA5SP174, ILRUN, AC023790.2, LOC100996660, ANGEL1, LOC101929488, ARID1B, PDE4B, RNF215, THEMIS2, ALDH3A1, LINC02644, AL645941.3, TAF7, ACCS, EXD1, PTGDS, ABCC10, ENSG00000260342, MED13, ZNF219,
LOC613206, DUSP23, FSCN3, AC009126.1, GPR6, ENSG00000249249, SNX4, PPP1R42, USF2, ZNF189, EIF4ENIF1, H1-4, CATIP, WWC2, MASTL, INAVA, NT5C, ENSG00000004866, STK3, ZNF56P, MTO1, KDELR1, MTUS1-DT, ENSG00000231547, ENSG00000260924,
TRIM3, IFITM2, CPNE2, FNDC1, TMTC2, LINC01285, IRF2-DT, TBC1D24, ENSG00000281311, SOX6, SIDT2, LGALS8, ZMPSTE24, MOGS, COMMD3, IL6ST, AC090506.1, ENSG00000279907, ENSG00000273046, RNU1-108P, CIITA, WARS1, ENSG00000242759, OLA1, ENSG00000233225,
ISL2, RN7SKP241, PGK1, MAPK3, FLCN, PPP2R1B, MYBPC1, CEP131, RPLP1P13, TMED4, ENSG00000229048, KDM7A-DT, GTF2IRD1, ZNF766, POLR3D, FADS1, MAML3, CDRT15P3, RPL31, RN7SL153P, GRAP2, JPH1, SLC22A23, UBE2N, TBC1D1,
FRS3, PLXDC1, NDRG2, TBX3, RN7SL69P, ZFP36, RUSC1, ENSG00000226067, MLX, SMOX, IGF2R, LRRC77P, TTC33, DLG4, IL12A, DUSP22, LOC102723701, TAGLN2, MIR548H2, EPS15-AS1, TP53I3, ABCA1, KMT5C, ENSG00000270330, ARTN,
SS18L1, MAST1, BCL7B, MTOR, SQSTM1, UBE2L5, AP3M1, JPX, NAA25, BCL6, VASP, ENSG00000257808, NUP35, SLC12A6, ENSG00000213711, ENSG00000280233, CLP1, SOX12, ELP1, ISLR2, GARS1, SRRM1, Metazoa_SRP, ENC1, AL627171.1,
BHLHE40, RB1-DT, TONSL, POLD1, DMTN, METTL27, SCYL1, COX5A, C10orf88B, OTUD4, CD244, AC093627.3, RGPD8, SMCR8, ENSG00000258568, E2F5, SMAD1, ENSG00000268849, VDAC1P9, CIBAR2, SEMA6B, RNF2, RAD9A, AC006504.7, NUP50,
DNAJB5, ATP2B1-AS1, ENSG00000265293, RCOR3, IGSF3, H4C11, GPR85, MID1IP1, CCDC69, PSMA1, MUS81, ENSG00000235924, ZNF230-DT, TMCO1, ENSG00000250522, STON1-GTF2A1L, FBXO11, EP300, AL117332.1, ACSL1, TMIGD3, ACBD4, NCR3LG1, RASAL2, PCED1B,
CHSY1, METRN, LOC102724877, HP, MTMR9, BRAF, ENSG00000259416, ROGDI, NELFE, LINC00877, SAP30L, DGLUCY, CEP19, BRD9P1, SPTSSA, ZNF706, MIR3613, GPRC5C, ORC4, FAM135B, PWWP2A, RNF141, SLC15A2, CEP128, RPL4,
GRIN3B, NCALD, AC112721.2, AGPS, LINC00339, ENSG00000255992, MLLT1, PLEKHG4, ZC3H8, F2R, LATS1, RPL21P122, AL031665.2, SLC35F3, PCSK4, ENSG00000228956, NDUFS2, ENSG00000243024, ZNF174, EEPD1, C12orf42, ENSG00000176882, NCBP2, ENSG00000238045, MARCHF4,
RAB3IL1, TTLL9, ENSG00000261717, RPP25L, ENSG00000247699, DPP4, ENSG00000283176, MFSD1, RERG, ZNF341-AS1, CTBP1, ZBTB47, AC009812.1, U8, ATP11C, YAP1, LOC105375903, CYTH4, LOC105370969, ANP32A, CACNA1G, ZNF79, CARMIL3, ZC3H14, ANXA11,
ENSG00000245910, ENSG00000282885, ENSG00000227036, ENSG00000249372, PCDHB10, RPS2, TRIM22, INHA, FZD7, GALK2, CAPN10, LOC124900311, CCDC40, DUSP5, NPC1, DNAAF1, PLEKHH2, H2AZ2-DT, KRTAP5-AS1, ENSG00000250815, DISP2, TMEM221, ATG4C, CYYR1-AS1, LRRC45,
GNG2, AC140725.1, ENSG00000255921, PBK, YPEL3-DT, SUCLG2-DT, IGHV3-57, BAALC, MALAT1, GEMIN4, MTFMT, ENSG00000281769, AF127936.1, GAS5, TAF1D, AC128709.3, RNU6-1105P, RAB6A, AC074044.1, AC090826.2, SFXN5, SRD5A3, SMG1P5, GRIFIN, TMEM33,
TP73, ZNF286A, C1orf21-DT, ABCG1, ENSG00000250091, PGCKA1, SLC35D1, VMA22, RSF1, GARNL3, CDK5RAP2, AVIL, H2BC7, MIR6892, ADAM11, CEP192, PTENP1, S100A2, ZFX, LINC02324, BMS1P4-AGAP5, PDE1B, ZNF655, AP5M1, ZBTB35,
AC103724.3, IKZF4, HACD4, CEBPB-AS1, LINC01270, SINHCAF, SPART, DDX18, MIR7848, SNORD58B, RNU6-643P, LOC107985789, YPEL3, TRIB3, ACADVL, DHX58, CBLL1, SLC30A5, OPRL1, PRPF40A, SLC25A29, ENSG00000251445, SLIRP-OT1, H2AC25, SEPHS1,
ENSG00000237352, BICDL1, SRBD1, SKIC2, MGST3, BAP1, AC125613.1, MIR5194, ECPAS, ZDHHC23, CRISPLD1, ATPAF2, ENSG00000267827, AL035420.3, ENSG00000262810, BCORL1, GIMAP1, KDM5B, AC011498.3, URGCP, ENSG00000249679, KLHL21, ZNF575, LDLR, RELT,
GRN, ERO1B, NOL3, FHIP1B, EVL, PLD4, ARMC5, MHENCR, MIDN, SMPDL3B, ZNF496, PPP6R1, MTERF3, GABRE, AC100861.2, STX17, LOC101927839, AC007834.1, HERC6, ZNF763, KIF22, UBE2J2, AC021594.2, ST20, FLT1P1,
CDC37L1, AC084346.1, RNA5SP132, ZFP36L1, MTHFD2, ORMDL1P1, ZNF511, ENSG00000283263, SLC41A2, ENSG00000120341, ENSG00000215154, EDIL3, RNF103-CHMP3, LINC02018, PMS2P4, ENSG00000259753, H2BC17, LCOR, ENSG00000253133, ENSG00000213904, PPP2CA, PPP1R13B, DIDO1, RNU6-1213P, STIM2,
DACT3-AS1, PRPSAP2, GFOD2, ADRA2B, ENSG00000267059, DNAJC1, EPN1, SMAD7, ENSG00000238166, ENSG00000233008, ENSG00000234233, ENSG00000279396, SAXO1, VPS8, BTG1, RGS3, RELL1, ENSG00000200084, Y_RNA, R3HCC1, CCNK, FOXP1, STIP1, MIR3663, BIN2,
TBP, FRMD3, SDSL, IL18, CLTCL1, CCDC127, ZNF181, TRIP6, SLC16A9, KCTD7, KIF16B, RNVU1-14, GPR160, AC114956.3, METTL14, IFT52, AL357874.2, TTC32, ENSG00000230729, ENSG00000277444, PHLDB3, CCDC146, AC108752.1, ZNF567, CCDC106,
HDAC9, ACAT2, PIGP, ATE1, ENSG00000273025, STX11, CASP2, SFMBT1, AC128687.2, AK3, KTN1, SELENBP1, DCAF15, MXD1, CUL4A, ZDHHC2, SRD5A1, ZNF345, AC087257.1, ENSG00000258605, TSGA10, DIAPH2, TMEM170B, SMPD4BP, SNHG25,
AGPAT2, MIR6090, INPP4B, ENSG00000257052, MBD5, TRIM9, CDC50A, CACTIN-AS1, LUC7L2, M6PR, LCDR, ENSG00000253712, C18orf54, NEGR1, IVNS1ABP, KANSL1L, TRIM24, KIRREL3, SLC23A2, MRPL34, TARBP2, CENPU, TRAF6, GIPC3, ENSG00000249887,
TTC39C-AS1, ZFHX4-AS1, AL158835.2, ENSG00000256028, MGAT1, EIF2AK4, ELAVL1, CARMIL2, UCHL3, LPAR2, LDAF1, TYK2, EPS8L1, SENP8, NLRP3, CIZ1, HOXC10, YPEL2, MAP4, TIPE1, FERMT3, ENSG00000255581, ENSG00000257433, MIR210HG, LOC105377134,
PPA2, MAP3K10, CBX3P2, ENSG00000273784, RNU6-653P, CNRIP1, RPRM, MTSS1, CASP9, CHTF18, MIR4645, CITED2, AC091563.1, LINC03040, ENSG00000230438, SPECC1, TMEM209, DDX51, NTAQ1, ARL6, GPR108, CAMTA2, ADAT1, ENSG00000216621, TP53TG1,
UPP2, RILPL1, MVK, SAMD15, RING1, RPS6KA4, SLC9A7P1, VTRNA1-1, ENSG00000226212, CTSC, ZNF391, AC091814.1, GRSF1, PLCL1, ST6GALNAC2, MRPL46, CYRIB, TARBP1, RNU7-169P, CMPK2, RAB32, SNORD54, APBA2, RADIL, SIDT1,
CPLX3, GREB1, SBNO1, ZMYND11, VWA8-AS1, ENSG00000231471, MSC, RNLS, SAXO6, RRS1-DT, ORAI3, NIPAL2, NRBP2, WNT6, TMEM275, CTNND1, PLAC8, SLC7A11, STX3, DCUN1D2, MCU, MT-RNR2, HCRTR1, SUOX, TTC28-AS1,
CDK12, SLC33A1, ZFTRAF1, CABLES2, LOC124902923, TBC1D32, HIPK1-AS1, VAMP7, TMEM165, DLGAP1-AS3, MC1R, VLDLR-AS1, AP000769.2, LOC124900316, CYBA, DTNBP1, BRCA2, CCT5, TTTY14, CD109-AS1, BSG, LOC105375070, DPYSL3, CAPN5, AC092675.2,
ISM1, TOMM5, RAD51B, PLCB1-IT1, APBB1IP, ANAPC10, IFT38, ALG11, RHOH, AC022706.1, SLC25A45, ANKIB1, NOTUM, INTS8, RNF125, TTC38, GNAL, CYB5D2, PRSS56, FRRS1, ASB2, MYRF, UQCC1, PALM3, RUBCNL,
SNRNP25, ENSG00000149557, PIGZ, TRAF7, AC078846.1, GRAMD2B, ENSG00000229989, ABCC1, SMS, SLITRK5, ENSG00000283245, RNF6, FAM222A, CLEC10A, ENSG00000258325, HSBP1L1, SMAD3, POLR1F, DDX19B, TRMT112, BCCIP, AC010722.1, LRRC17, PSME3IP1, SERF2,
AC084036.1, PPM1F, PUS10, MAFA, MRPS31, THAP9-AS1, TMCC2, LYSMD4, HHEX, ENSG00000272205, RPH3AL-AS1, ENSG00000255790, EMC3, DFFB, FNDC3B, ENSG00000240524, SLC25A39, TBC1D10A, HCCS-DT, ENSG00000281620, SPEN-AS1, ENSG00000266955, SLC25A5, TASOR2, AC090630.1,
SPOCD1, ADRM1, SELPLG, ENSG00000225979, USP33, NAP1L4, ENSG00000253234, CCDC144CP, MAST3, AP005432.2, TMCO4, ENSG00000272921, PDE4D, MAPK8IP1, MRI1, ENSG00000214826, WTAP, MCL1, SLC52A2, CXCR4, ENSG00000246596, AC005537.1, CCDC142, RBSN, STAT2,
TFAM, CREB5, COPZ1, ENSG00000225407, ZBED5, TUBA4A, FCRL5, PURB, RSRP1, PDCD6IPP2, PEX5, PSMB8-AS1, TGFA, RCC1, Z93930.2, SNHG19, ALG1L9P, C18orf32, AC135782.3, ENSG00000283321, METTL14-DT, AKAP1-DT, ENSG00000278020, IFT122, UBASH3B,
ARL14EP, E2F8, SVBP, ENSG00000236200, TRIOBP, ST8SIA4, TPST1, CYP2E1, RCN2, RRP7BP, TMEM14B-DT, WT1-AS, SEMA4C, HCAR2, ENSG00000228616, NMRAL1, MS4A4E, ARID5A, COPRS, LOC101927708, LCP2, LARP1BP2, EEIG1, GPATCH2L, AC011726.3,
ARPC5, SNX6, C9orf72, RDH10, OR2L5, ZNF227, CDH17, AP003476.1, QKI, VNN1, RALGDS, RPL19, RHOC, ENSG00000264538, EWSR1, FAM78A, MEIKIN, ABCA6, C15orf61, GBP5, TNRC6C, ENSG00000281162, LRTM2, HSD11B1, CTXN2,
CDC42BPB, OPHN1, HACE1, PLA2G2D, LOC124909446, MLLT6, DKFZP434A062, ENSG00000269546, HMGA1, CDK13, ZNF784, KNSTRN, PILRA, MSANTD4, PSMB8, RNPEP, MCOLN2, GALT, PPFIA3, MR1, CARD16, SREK1, FAM86HP, LINC03033, TPI1P2,
KCNN2, VAV3-AS1, TBC1D30, BLACAT1, PIWIL4, TBL1X, INPP5D, EEF2KMT, GPR35, ART5, TMEM106C, CIRBP, ATOX1, ZNF697, LRPAP1, PTPRH, IL10RA, DYNLT4, NDUFA11, RTN2, SLC38A4-AS1, AKAP7, ZDHHC7, AC073314.1, GUCD1,
TNKS, AC127002.2, NAIPP3, SNX19, SLC25A38, PLEKHH3, SLC39A6, AC008415.1, ELF4, LTBP1, CTNNBL1, AP4E1, UNC50, SLC37A1, CCNO-DT, ENSG00000253582, DHFR, TTC23, COMMD5, C19orf12, C10orf88, BDNF, ENSG00000237298, BCL2A1, ENSG00000214727,
TNFRSF10A-DT, RNU6-313P, DSC1, ARL11, ARL4D, POT1, MAPK6-DT, ABCA17P, SLC68A1, PJA1, TLE3, COQ10B, ENSG00000272524, SAMD11, SH3BP4, TP53BP2, ENSG00000119812, TRGV1, POFUT1, PLEKHM1P1, ENSG00000232065, TRAPPC2L, MIR3142HG, BRF2, RBM26,
FAM20A, RNU6ATAC, LOC100130357, TAPT1, MICAL1, RBM19, TXNIP, P2RY6, SNORD58A, POFUT4, GOLGA4-AS1, CTPS1, P4HA3, BTN2A3P, ENSG00000260537, MALSU1, MTMR11, SLC2A4RG, TRIM7, ANKRD42-DT, AC015911.2, DCAF12, CD63, IRF1, RANBP6,
MAP7-AS1, FAM3A, RPL30, ENSG00000225398, NCS1, INKA1, SYTL3, RPL22L1, DARS1-AS1, TMEM71, AVEN, ANKRD9, ARF1, AC098614.1, CCNB1, KBTBD11-OT1, H3P1, Z94721.1, TBC1D8-AS1, HBEGF, TRAFD1, SLC37A4, SAMHD1, AC005332.1, PTGER2,
RNU6-118P, MT-ND5, CTSG, ZBTB10, AAMDC, POLM, ADRB1, COL6A1, RPL36AP35, RAD17, RNF149, MVB12A, SLC38A1, PADI2, UROS, ZNF407-AS1, RNF139-DT, STK4-DT, TMEM250, ENSG00000259712, SET, RF02164, NFKBID, SYNDIG1L, BTG2-DT,
ATP13A3, MED15, FAM135A, PCMT1, VPS25, PYCR3, GPSM2, UBQLN1, CDCA7L, ENSG00000246250, FANCA, RGS9BP, RUSF1, SOBP, SIGLEC6, RNF157, ANKRD20A11P, SLC27A3, BTF3P6, PIGC, MARCHF6-DT, ENSG00000277466, ZNF519, DNAAF19, PRORSD1P,
ADGRB3, ZNF692-DT, FBXO10, LINC01779, TMEM202, C1orf220, LOC124901405, LINC00885, ANKH, BBC3, ENSG00000205622, PTPN2, AC010737.1, PAK3, LOC100129923, MRO, AL390066.1, AGBL1-AS1, SIRAL2, ENSG00000254091, RPL9, TCAF1, PPP1R2, LRRK1, SLC10A3,
ENSG00000248682, BBX, ENSG00000233292, DNAH17, ZXDC, MPLKIP, RAPGEF2, CCDC33, ENSG00000259130, ENSG00000256591, ENSG00000242736, POM121L2, SNAP91, ENSG00000224988, ENSG00000235319, CCDC88A, ZNF185, TEDC1, USP47, CUL3, C11orf42, ENSG00000270982, FBXL17, RALB, NAB1,
TYRP1, KTI12, ENSG00000274154, EXOC6B, WDR1, NCF2, PAPSS1, MTNAP1, NUDT18, LINC01826, PKDCC, PTEN, PGPEP1, PPP4R3A, CYTH1, TAGAP, TRBV12-4, HSPE1, RBM38, FBXW8, ENSG00000198106, FOXA1, ENSG00000254333, PSMD13, AC135012.1,
FJX1, ENSG00000270513, WWC2-AS2, ENSG00000280890, RGSL1, OLFML2B, ENSG00000228512, KRT8P12, PRKCG, ENSG00000270856, PFPLP, AIRE, NUP214, MIR138-2, FAM120A, PRDM8, TMEM123-DT, IL1B, PLD3, LPP, UBE2D3, MYO1F, NIBAN2, AC025031.4, SNAP23,
LTBP2, FAM117B, RN7SL615P, SHCBP1, CX3CR1, PPP1R8, CLTA, ENSG00000258704, FAAP20, ENSG00000186854, RXFP1, FEM1B, HAUS4, ENSG00000242444, GLA, CLN8-AS1, ENSG00000232756, HMGN1P15, CYP24A1, AC120498.9, MYLK3, GTF2IP12, AMPD3, PLEC, MIRLET7I,
CUTA, LINC02569, FCSK, IGF1R, MTTP, GEMIN5, AC073896.4, ZNF836, AGPAT3, LOC124903629, AVPR1B, MATCAP2, FERMT1, USP48, PLAGL1, COL27A1, MMP2, AC016027.1, ENSG00000283528, BAMBI, TFCP2, PPM1J, ZEB2-AS1, AC026691.1, REG4,
PTP4A1, RRP7A, ENSG00000182257, ENSG00000228043, RNVU1-2, RASGRP4, IP6K2, DTWD1, ADAMTS5, TIMM13, NOM1, PSMA4, ETNK1-DT, BAHCC1, YTHDF3, NKD1, H3P41, SACK1H, SNORD1B, DHX30, APOC2, MIR3661, ZBED4, DDX31, ADPGK,
DAGLA, ATP11A, MED17, ENSG00000272502, MRPL20, ID3, CTSA, MIR5091, PSMC5, DUSP10, DANCR, FKBP10, FLNA, DNAI1, ENSG00000259319, PNPLA1, CDC73, MTPN, PLGRKT, TLR8, TRA2B, RN7SKP92, ETNK2, FMR1-AS1, SCO1,
TTC6, VSIG10L, PROSER2, ENSG00000267778, ENSG00000242951, ADAMTS1, ATP5PDP1, INSIG1, LOC100288637, GPAT3, CSRNP2, MIR4664, ADD3, AC023946.1, TADA3, SPTB, LINC02762, PRPF39-DT, SMG7-AS1, LOC107985020, FECH, ALDOA, TUFM, RSPRY1, ENSG00000279811,
SPRING1, RBM43, PRKCQ-AS1, IL18RAP, POLL, SCG3, TPM1, LINC02798, HOXD8, AMD1, UHRF2, Z99943.1, DNAJB1, NFKB2, MCM5, AC138932.2, UBXN2A, PIWIL2, CORO6, MYL12B, XRCC5, TECR, CDKN1B, TMA16, ENSG00000249740,
ENSG00000227790, AC080038.2, ENSG00000225039, VPS9D1, LINC01609, CBR3, DGCR2, CHRNA5, KDM5A, RNPEPL1, L3MBTL3, MZT1, ENSG00000279977, DDX59, TMC4, ENSG00000251279, NSMCE1-DT, ANKRD52, AC005779.2, USP38-DT, SNORA84, ENSG00000255513, ZNF22-AS1, PLIN2, UCN2,
LST1, TRBV5-1, NEMP2, AL645608.8, DBNDD2, ADCK2, TSFM, STN1, ENSG00000261147, KCNN3, H1-2, FHL2, LDLRAD4, USP3, CCNG2, CD164, CREB3L2, KDM3A, PYGO1, ASIC3, NUDT4, CPVL, VPS13A-AS1, ACTL6A, DDX43P3,
PTPN20, RUFY2, RIMOC1, ASXL2, C12orf43, KLF10, SPACA6, ENSG00000279719, ENSG00000186301, RNF19A, KHNYN, PBX1, PSMC4, MIR100HG, SUB1, AFG3L2, TBCD, GOLGA2, C1orf141, INSR, H3C12, GPR27, LRRC75B, UGDH, CAMK4,
PI4KB, PROX1, ATG5, SNORD60, RN7SL692P, FAM86JP, VEZT, EGFL7, ZNF263, STRAP, AC005523.1, STYK1, ENSG00000215483, XKR5, AGFG2, TCIRG1, RNF167, SHPK, CCNYL1, ASPH, EIF4EBP1, TCP1, KDM1B, ENSG00000232546, PSD,
CYREN, ZNF74, CT62, XRCC3, ENSG00000240063, SNORA26, UBAC2, PRR13, FARS2, SPAG4, MAP7D3, BUD13, MIR152, STING1, TGFBRAP1, PAM, Z93241.1, RPL27A, AACS, NABP1, SLFN13, DOCK5, ENSG00000277809, TSPAN33, SCAMP2,
ARL4C, SEMA7A, AC016831.1, SPTAN1, SLC1A3, CLEC4A, SLC60A2, ENSG00000259003, EPN2, FOXJ2, UIMC1, HMGB3, GNB2, SEC61B, COX4I1, MIR7977, TRABD, AL031733.2, DOCK10, DDX24, GALNT7, TMEM216, LINC02932, DUSP11, SDF2L1,
UNC13A, ENSG00000264070, ENSG00000171714, EIF2A, TM7SF3, ENSG00000254635, AL360182.2, GTF2H4, LLGL1, MBP, TULP3, ARMCX5-GPRASP2, HSPA8, STAT6, ENSG00000228015, LOC107986277, COPS2, SNORC, GTF3C3, CENPX, NOG, DOP1B, RSRC1, LINC02642, PCGF5,
MIR4437, TCTN3, VRTN, TPM3, LIAS, SH2D5, RGS12, BLTP3B-DT, PRR4, SH3BP5, ITFG1, ZNF366, ZNF521, ZFP64, LOC100419293, ACTA2, ENSG00000279430, SOCS3, IGFL3, VWA8, XYLB, TDRD3, CHMP2B, SLC11A2, ARSK,
DSN1, TRMT9B, ELOA, MSL3, SCAF8, GDI1, KCNH1, TTL, LIMS1, LSS, TPT1, TSPAN19, KCNE1, CRLS1, KAT8, AC008738.1, H3C6, KCNQ2, RPS29P25, ZNF215, COMMD8, B3GALNT2, AL031587.4, SNHG3, TPGS2,
CLEC16A, FLNC-AS1, HTT-AS, EIF5A2, ENSG00000272269, AC008734.2, SLC67A1, C9, ENSG00000214439, ENSG00000254054, LINC01990, IKBKE, P2RX5-TAX1BP3, LINC02202, CPLANE1, FAM47E-STBD1, CTNNA1, MRS2, NPEPPS, ENSG00000228404, WDR36, UBFD1, RNU6-1013P, RPL23AP21, TNIP1,
AC011445.1, MECP2, DENND4C, POLR2H, SERAC1, SLC7A1, PPBPP1, MMP8, ATXN7L1, AC079313.2, NOX5, AL121906.1, TRGC2, MIR1289-1, CAMP, GPA33, AC020659.2, PCNA, AC005162.2, RNU6-8, NPY6R, RASSF8, SPATS2, MKLN1, UBR4,
OSBPL5, STARD4, MTARC1, ENSG00000233456, ENSG00000237138, PHF20L1, TNFSF10, NFKBIZ, CDC7, SCAMP1, NDUFB6, ITPRIPL1, CFAP97, UNC5B, CUTC, STEAP1, AP002815.1, DPYS, TOP3B, POLR2J4, LINC02863, UPRT, ZNF408, AP000692.2, NR4A1,
RAB12, MIR4422HG, RPL21P87, TMEM256, ENSG00000236816, XKR7, DMTF1, BTG3-AS1, ARAP2, SYT7, AC007036.1, EXTL2, MMRN2, ADAMTSL5, UBE2D4, MARK2P4, CLU, TCF3, SH3RF1, ADNP-AS1, RN7SL700P, GUCA1B, REXO5, ABCC11, ITGAL,
LMNTD2, ADRB2, ETV4, IFI27L1, TMC6, MRPL4, RPL36A, DPY19L4, DNPEP-AS1, PABPC4, ADPRM, CYGB, SIL1, EXT2, CNOT6L, MT-TC, ENSG00000226445, ADGRD1, MTA1, COX6A1, LOC102546299, ENSG00000235628, ENSG00000273106, TUBA1C, INHBA-AS1,
RAB11FIP5, ENSG00000225885, LAMTOR5, ALDH3A2, THAP10, DCLRE1A, MIR7-3, LZTFL1, HCFC1-AS1, TBC1D16, PTGES3L, PTPRU, DDX27, ACAD11, KRT23, ARSI, FLII, YKT6, PIAS1, RNVU1-3, GMEB2, TNKS2-DT, MDN1, GART, ENSG00000274605,
SQLE, SLC3A2, RPS3AP18, ENSG00000255439, NCAPD3, LRPPRC, PRKAB1, SWI5, ENSG00000279539, IREB2, GZF1, TMEM130, LOC115308161, NUDT3, ENSG00000225365, PBLD, FAP, PSTPIP1, SCN2A, FGF7, PSMA5, JUP, RHOBTB2, ZNF746, TRIM34,
SNORA64, NSFL1C, GADD45B, C3orf18, SRR, ENSG00000260657, ENSG00000264300, SYMPK, MVP, AGT, CERT1, THAP9, AMOTL1, DCPH1, OLIG1, TRIM36, CHEK1, SCD, RNF139, INF2, FSAF1, ENSG00000260861, POLR2C, TARM1, ENSG00000228265,
ADPRH, VSNL1, LINC01781, LOC124906209, TGFB2, ENSG00000279340, ENSG00000214283, SNX27, PHKG2, PSMA7, HSD52, RABEP1, ABI1, GSTP1, PIGL, ENSG00000217801, RNA5SP162, B4GALT2, DMTF1-AS1, ST6GALNAC3, MIR4522, ENSG00000151067, SNAI3-AS1, ACY3, FAM111A,
RAC3, PANK1-AS1, TESPA1, UTP3, OSTCP1, OSER1, SRSF8, VANGL1, FMNL3, AC090044.1, CARMIL1, TESMIN, TEX28, NAA35, ZNF143, CASC9, PDIA3, TMEM79, GGCT, BIRC2, ENSG00000267239, HEXD, INTS6, ANK1, AL359182.1,
POLDIP3, SPAG1, CTNS, IDE, ENSG00000236341, TCF4, WNT5B, ALOX5AP, RAB6B, MAN2B1, TMEM222, CTSZ, GRAMD1A, ZNF20, RAB10, GCNT1, METAP1, ARVCF, ANXA6, ELOVL1, AC011468.5, AC012485.1, TRPM8, YAP1-DT, AKTIP,
PNRC1, AMFR, PROSER3, SLC38A6, ENSG00000231441, ENSG00000267396, EML5, ENSG00000245552, ACTN1, ENSG00000272162, RAE1, SNORD104, LINC01198, ENSG00000223458, SNX10, ZFAND1, GDI2, TTLL13, LRRC74B, RNU6-950P, PRIMPOL, PDLIM5, LPCAT3, FCMR, ATL2,
SIGLEC14, SLC25A15, GDAP1L1, EPHB4, CDC20B, ENTPD7, HMGN3, C1orf52, SAXO2, NOA1, TREX1, HLA-DMB, AC025048.1, AL157400.3, ATP13A4, ENSG00000159712, MRPS24, SCMH1, CCDC157, AL359232.1, NF2, C17orf107, MIR6781, LIPT2, LINC00921,
LRRC8D, ENSG00000230530, RPN1, TLE2, PPP1R3A, DNAJA2-DT, PDPR, ENSG00000249189, ENSG00000240216, GLRX, CIMAP1B, MYO3B-AS1, LOC388282, BHLHE22-AS1, ARPC4, PCDH18, CCL4L2, ZNF248, LINC02028, PIEZO2, PRICKLE1, UBE4B, SLC9B2, H6PD, LINC01465,
PTPRM, PLP2, RPL37P9, ARHGAP24, CLIP2, IDNK, FAM237A, FOXA3, SNORD73B, LOC124900256, CCNO, LINC03043, KRTDAP, RPS20, SCAND1, BRPF3, SEC23B, H3C9P, N4BP2L1, ELMO2, TIGIT, AC004053.1, NKRF, ARL2-SNX15, ENSG00000223396,
ZBTB18, GINS4, STAT3, GLUL, AFF2, PIAS2, GTPBP8, CYBC1, TLR4, HERC2P9, TNS3, ADAM28, TRAPPC2, AC003991.1, PIRAT1, SLC24A1, TBPL1, ENSG00000271849, CALM1, TRAF2, FZD6, TRMU, ZFYVE9, ABCC12, C2CD5,
C1orf35, RNF181, SNHG17, PDIA6, MIR320A, ENSG00000214646, ERBB4, MAP1LC3B, MARK3, OTX1, VAV3, MT-TV, AKT2, ZNRF1, KAT7, LINC01169, EFNA5, PCLO, SLA, TRPM2, ENSG00000227028, AC015802.5, ENSG00000236021, AFF1, GNAZ,
AC093010.2, GALNT7-DT, DUS1L, HERPUD1, POFUT2, FKBP1A, RAB2A, PIK3CD-AS1, WIPF1, ZNF433, P2RX5, FSTL1, MIR212, LIMK2, ESYT1, FAM88B, G2E3, LINC03021, TMEM182, NRP1, RBAK, FAM114A1, SYT17, RNU12, DVL1,
PPP1R16B, SIRPB1, MIDEAS-AS1, CD53, RBPJ, PNPLA3, ANKRD27, AC013451.2, ENSG00000229862, TRGJP1, ENSG00000269019, RUBCN, TRPC7, CYBRD1, DAAM1, TNFRSF11A, TAF15, SENP6, CCDC134, MLXIP, SPAG9, FLOT1, DNER, CIAO1, STIM1-AS1,
EXD2, SPNS3, LINC00667, MSANTD2-AS1, ARPC5L, INO80C, SCARNA13, DDR1, AC121761.2, DAB2, AC073508.3, ENSG00000238290, MEIS1-AS2, ENSG00000226435, ID2-AS1, ITGAE, OXA1L, SLX9, FAM131C, ZFHX3-AS1, CSNK1G2, RASD2, AC011586.1, ENSG00000251298, TPRA1,
WARS1P1, DGAT2L7P, ARNT2, MBOAT4, SEC22B, CBARP, TPRN, FOXP2, CCM2, PFDN4, MIR199B, SPATA17, ENSG00000234688, PDLIM2, HSD17B8, AMANZI, UGP2, RPH3A, COQ8A, VAV1, NEMP1, IL6ST-DT, AP000786.1, HGF, PTPRO,
AC013565.3, POU6F1, RBMX2, TBX21, CASP1, TAMALIN, TCTA, AP3S2, TRAM2-AS1, RPL13, CD27-AS1, ENSG00000273167, ENSG00000258017, FUNDC2, APC, ARID5B, RPL36AL, MIR193BHG, ITM2C, MPPE1, ENSG00000249673, SCAF1, ZNG1E, SKAP2, FBXL14,
AL117378.2, RHCE, TMSB4X, RTF1, SIX1, TPM2, GPATCH2, COQ5, AC118553.1, ENSG00000220204, RASGEF1B, USP7-AS1, RERE, COPS9, ENSG00000224086, IGHV1-3, TEX12, MYC, GNGT2, RYR3, AC121338.2, RPS3, MDK, ENSG00000279164, NBPF12,
SFT2D1, LOC124904411, CPLX2, HSD17B7, RPL28, RNVU1-2A, WNT10B, SMKR1, SLC17A9, RNF4, AC104506.1, AL355490.2, PRDM4, RBM48, SKIC3, PLVAP, GPR19, ENSG00000120709, AL392046.1, ENSG00000261645, ENSG00000267905, ENSG00000213060, ENSG00000225264, HIRA, ENSG00000179362,
LOC102723324, AVPI1, HIF1A, RNF13, DUT, AXIN1, TRGV5, ERF, VTRNA1-3, GLG1, RFK, NBEAL1, RFC1, USP2-AS1, ZNF484, GALNS, MTCL2, LTBP4, AL391069.3, ENSG00000234494, TNFRSF10C, NBPF15, ZKSCAN1, ENSG00000226659, DCAF7,
SLC25A25, ANXA4, BDH1, KLHL2, MXRA8, DDX60, STIMATE-MUSTN1, EIF2B4, PRKAR2A-AS1, KMT2C, BNIP1, KCNS3, RNA5SP478, HILPDA, SMCR5, ENSG00000267280, CRPPA, ENSG00000244061, CREB1, AC005625.1, KMT2D, ENSG00000257341, AAR2, AC005280.1, PRLR,
NPHP3, DNAJC10, VWA5B2, PDE3A, BAZ2B, TMX4, CASC3, TSACC, BMF, YPEL5, COPS5, PYCR1, PPIA, YWHAE, KATNAL2, CACNA1A, ENO3, PCTP, TRDV2, LZTS1, FRG1, NCOA5, PIM1, KIAA1143, SIGLEC15,
ENSG00000267140, ST3GAL2, ENSG00000248117, IMMP1L, CDC27, DGAT1, RNU6-952P, EYS, ENSG00000275693, DUSP4, FRMD8, CLEC12A, ENSG00000280229, ENSG00000255872, ADORA3, FAUP4, SAMSN1, SLC39A14, PLEKHA2, NISCH, CALHM5, PPARA, MAP4K5, SPATA4, IFNAR1,
SKP1, C2orf42, PWWP2B, MRPL38, CRYBG2, ENSG00000281010, PARP1, MTRR, AC072062.1, PAFAH1B1, AL138762.1, WEE1, COMMD3-BMI1, CA2, LNCTAM34A, ENSG00000238058, HSPA1B, MAPKAPK3, TBL1XR1, VPS52, ENSG00000259709, AL392172.1, ALAS1, SNORD52, EPS8L2,
RPP38-DT, ENSG00000270344, TRABD-AS1, PIGX, ENSG00000214264, ENSG00000219149, LOC124904642, PIPOX, ENSG00000233491, SNAPC3, PDZD9, HIKESHI, HNRNPLL, IRF2BP2, MIRLET7IHG, KDM3B, FNDC7, TNFRSF12A, ENSG00000263370, TRIM32, EEF1AKMT1, CRIP2, ENSG00000279575, ENSG00000279306, SPTBN4

Factor: BRD7 (bromodomain containing 7)
